Organism: Arabidopsis thaliana
Source: Gene Ontology annotations
Aspect: molecular function
Evidence codes: IBA biological aspect of ancestor

Genes annotated directly (3):
- AT5G22470 (poly ADP-ribose polymerase 3): enables, IBA
- PARP1 (poly(ADP-ribose) polymerase 2): enables, IBA
- PARP2 (poly(ADP-ribose) polymerase): enables, IBA

GO term: NAD+-protein mono-ADP-ribosyltransferase activity
Catalysis of the reaction: amino acyl-[protein] + NAD+ = H+ + (ADP-D-ribosyl)-amino acyl-[protein] + nicotinamide.
Identifier: GO:1990404
Synonyms: protein ADP-ribosylase activity; protein mono-ADP-ribosyltransferase activity
Parent terms: is a pentosyltransferase activity; is a catalytic activity, acting on a protein
Child terms with annotated genes: NAD+-protein-aspartate ADP-ribosyltransferase activity (3); NAD+-protein-glutamate ADP-ribosyltransferase activity (3)
